# mannose metabolic process

Organism: Canis lupus familiaris
Source: Gene Ontology annotations
Aspect: biological process
Evidence codes: IBA biological aspect of ancestor; IEA electronic annotation

The chemical reactions and pathways involving mannose, the aldohexose manno-hexose, the C-2 epimer of glucose. The D-(+)-form is widely distributed in mannans and hemicelluloses and is of major importance in the core oligosaccharide of N-linked oligosaccharides of glycoproteins.

Genes annotated directly (1):
- PMM2 (phosphomannomutase 2): involved in, IBA; IEA

Genes annotated directly: involved in, IEA (7):
A0A8I3N174, A0A8I3N1E5, MAN2A1, MAN2A2, MAN2B1, MAN2C1, PMM1

Further genes annotated to more specific terms (1):
MPI

Identifier: GO:0006013
Synonyms: mannose metabolism
Parent terms: is a hexose metabolic process
Child terms with annotated genes: mannose catabolic process (1)
